Organism: Homo sapiens
Source: Probes & Drugs

Targets (7):
- CA9 (carbonic anhydrase 9): biochemical pActivity 4.16
- CA5B (carbonic anhydrase 5B): biochemical pActivity 4.29
- CA3 (carbonic anhydrase 3): biochemical pActivity 4.97
- CA5A (carbonic anhydrase 5A): biochemical pActivity 4.92
- CA6 (carbonic anhydrase 6): biochemical pActivity 4.04
- CA14 (carbonic anhydrase 14): biochemical pActivity 4.47
- CA13 (carbonic anhydrase 13): biochemical pActivity 4.16

Compound: PD180173
